# GO0045454 cell redox homeostasis

Organism: Mus musculus
Source: miEAA, miRWalk GO mature

microRNAs (21):
mmu-let-7b-5p mmu-miR-136-5p mmu-miR-142a-3p mmu-miR-15a-5p mmu-miR-17-5p mmu-miR-181a-5p mmu-miR-223-3p mmu-miR-24-3p mmu-miR-26a-5p mmu-miR-297a-5p mmu-miR-301b-3p mmu-miR-30e-5p mmu-miR-324-3p mmu-miR-340-5p mmu-miR-34b-5p mmu-miR-362-5p mmu-miR-425-5p mmu-miR-541-5p mmu-miR-758-3p mmu-miR-7b-5p mmu-miR-9-5p
